5-phosphoribose 1-diphosphate biosynthetic process
Arabidopsis thaliana, Gene Ontology annotations

The chemical reactions and pathways resulting in the formation of 5-phosphoribose 1-diphosphate, also known as 5-phosphoribosyl-1-pyrophosphate.

Identifier: GO:0006015
Synonyms: 5-phosphoribose 1-diphosphate anabolism; 5-phosphoribose 1-diphosphate biosynthesis; 5-phosphoribose 1-diphosphate formation; 5-phosphoribose 1-diphosphate synthesis; 5-phosphoribosyl-1-pyrophosphate biosynthesis; 5-phosphoribosyl-1-pyrophosphate biosynthetic process
Parent terms: is a ribose phosphate biosynthetic process; is a 5-phosphoribose 1-diphosphate metabolic process
Aspect: biological process
Evidence codes: IBA biological aspect of ancestor

Genes annotated directly: involved in, IBA (5):
PRS2, PRS3, AT2G44530, AT2G35390, AT2G42910
